Organism: Mus musculus
Source: TransmiR v3, ChIP-seq

Level 1: binding at a predicted promoter (181):
mmu-let-7i, mmu-mir-101a, mmu-mir-101b, mmu-mir-101c, mmu-mir-107, mmu-mir-10a, mmu-mir-10b, mmu-mir-1199, mmu-mir-12180, mmu-mir-12181, mmu-mir-12188, mmu-mir-12191, mmu-mir-12192, mmu-mir-12193, mmu-mir-12194, mmu-mir-12197, mmu-mir-12200, mmu-mir-12201, mmu-mir-12203, mmu-mir-12205, mmu-mir-1224, mmu-mir-1231, mmu-mir-124-1, mmu-mir-124-2, mmu-mir-1249,
mmu-mir-124b, mmu-mir-1264, mmu-mir-126a, mmu-mir-1271, mmu-mir-128-2, mmu-mir-1298, mmu-mir-129b, mmu-mir-135b, mmu-mir-138-2, mmu-mir-15a, mmu-mir-16-1, mmu-mir-17, mmu-mir-1893, mmu-mir-1898, mmu-mir-18a, mmu-mir-1901, mmu-mir-1905, mmu-mir-1911, mmu-mir-1912, mmu-mir-1932, mmu-mir-1933, mmu-mir-1936, mmu-mir-1938, mmu-mir-1943, mmu-mir-1945,
mmu-mir-1946b, mmu-mir-1956, mmu-mir-1960, mmu-mir-1967, mmu-mir-196b, mmu-mir-1970b, mmu-mir-1970c, mmu-mir-19a, mmu-mir-19b-1, mmu-mir-203b, mmu-mir-204, mmu-mir-20a, mmu-mir-3076, mmu-mir-3077, mmu-mir-3078, mmu-mir-3084-2, mmu-mir-3087, mmu-mir-3092, mmu-mir-30c-1, mmu-mir-30e, mmu-mir-3102, mmu-mir-32, mmu-mir-322, mmu-mir-330, mmu-mir-331,
mmu-mir-338, mmu-mir-342, mmu-mir-345, mmu-mir-346, mmu-mir-3474, mmu-mir-34b, mmu-mir-34c, mmu-mir-351, mmu-mir-3535, mmu-mir-3552, mmu-mir-383, mmu-mir-448, mmu-mir-455, mmu-mir-466q, mmu-mir-483, mmu-mir-486a, mmu-mir-488, mmu-mir-497b, mmu-mir-503, mmu-mir-504, mmu-mir-5046, mmu-mir-5098, mmu-mir-5104b, mmu-mir-5120, mmu-mir-5126,
mmu-mir-5129, mmu-mir-5132, mmu-mir-5135, mmu-mir-5624, mmu-mir-5627, mmu-mir-598, mmu-mir-6236, mmu-mir-6335, mmu-mir-6369, mmu-mir-6374, mmu-mir-6387, mmu-mir-6394, mmu-mir-6402, mmu-mir-6541, mmu-mir-6546, mmu-mir-672, mmu-mir-6896, mmu-mir-6899, mmu-mir-690, mmu-mir-6906, mmu-mir-6912, mmu-mir-6916, mmu-mir-692-2, mmu-mir-6929, mmu-mir-6935,
mmu-mir-6939, mmu-mir-694, mmu-mir-6940, mmu-mir-6941, mmu-mir-6944, mmu-mir-6951, mmu-mir-6976, mmu-mir-6977, mmu-mir-6994, mmu-mir-6995, mmu-mir-7005, mmu-mir-701, mmu-mir-7019, mmu-mir-7022, mmu-mir-7027, mmu-mir-7040, mmu-mir-7044, mmu-mir-7047, mmu-mir-7053, mmu-mir-706, mmu-mir-7065, mmu-mir-7070, mmu-mir-708, mmu-mir-7085, mmu-mir-7087,
mmu-mir-7089, mmu-mir-7117, mmu-mir-718, mmu-mir-721, mmu-mir-7224, mmu-mir-7235, mmu-mir-7239, mmu-mir-760, mmu-mir-762, mmu-mir-764, mmu-mir-7655, mmu-mir-7661, mmu-mir-7663, mmu-mir-7670, mmu-mir-7672, mmu-mir-7687, mmu-mir-7a-1, mmu-mir-804, mmu-mir-8091, mmu-mir-8098, mmu-mir-8102, mmu-mir-8105, mmu-mir-8109, mmu-mir-8110, mmu-mir-8114,
mmu-mir-8120, mmu-mir-9-3, mmu-mir-92a-1, mmu-mir-9718, mmu-mir-9b-1, mmu-mir-9b-3

Level 2: binding at a promoter supported by high-throughput data (298):
mmu-let-7b, mmu-let-7c-2, mmu-mir-103-1, mmu-mir-103-2, mmu-mir-106a, mmu-mir-1190, mmu-mir-1192, mmu-mir-124-3, mmu-mir-1291, mmu-mir-149, mmu-mir-151, mmu-mir-153, mmu-mir-1668, mmu-mir-181c, mmu-mir-181d, mmu-mir-1843a, mmu-mir-186, mmu-mir-188, mmu-mir-18b, mmu-mir-1902, mmu-mir-1927, mmu-mir-1930, mmu-mir-1931, mmu-mir-193a, mmu-mir-1947,
mmu-mir-1948, mmu-mir-1957a, mmu-mir-1962, mmu-mir-1966, mmu-mir-1968, mmu-mir-1981, mmu-mir-1982, mmu-mir-19b-2, mmu-mir-1b, mmu-mir-203, mmu-mir-207, mmu-mir-20b, mmu-mir-218-2, mmu-mir-21b, mmu-mir-23b, mmu-mir-24-1, mmu-mir-26a-1, mmu-mir-27b, mmu-mir-28a, mmu-mir-297a-2, mmu-mir-297a-3, mmu-mir-297a-4, mmu-mir-297b, mmu-mir-297c, mmu-mir-29b-2,
mmu-mir-29c, mmu-mir-3058, mmu-mir-3060, mmu-mir-3061, mmu-mir-3064, mmu-mir-3067, mmu-mir-3081, mmu-mir-3091, mmu-mir-3093, mmu-mir-3094, mmu-mir-3095, mmu-mir-30a, mmu-mir-30c-2, mmu-mir-31, mmu-mir-3103, mmu-mir-3104, mmu-mir-3106, mmu-mir-3108, mmu-mir-3109, mmu-mir-324, mmu-mir-326, mmu-mir-33, mmu-mir-335, mmu-mir-339, mmu-mir-340,
mmu-mir-3473f, mmu-mir-3473g, mmu-mir-350, mmu-mir-362, mmu-mir-363, mmu-mir-375, mmu-mir-378a, mmu-mir-3967, mmu-mir-423, mmu-mir-466a, mmu-mir-466b-1, mmu-mir-466b-2, mmu-mir-466b-3, mmu-mir-466b-4, mmu-mir-466b-5, mmu-mir-466b-6, mmu-mir-466b-7, mmu-mir-466b-8, mmu-mir-466c-1, mmu-mir-466c-2, mmu-mir-466c-3, mmu-mir-466d, mmu-mir-466e, mmu-mir-466f-1, mmu-mir-466f-2,
mmu-mir-466f-3, mmu-mir-466g, mmu-mir-466h, mmu-mir-466l, mmu-mir-466m, mmu-mir-466n, mmu-mir-466o, mmu-mir-466p, mmu-mir-467a-1, mmu-mir-467a-10, mmu-mir-467a-2, mmu-mir-467a-3, mmu-mir-467a-4, mmu-mir-467a-5, mmu-mir-467a-6, mmu-mir-467a-7, mmu-mir-467a-8, mmu-mir-467a-9, mmu-mir-467b, mmu-mir-467c, mmu-mir-467d, mmu-mir-467e, mmu-mir-489, mmu-mir-491, mmu-mir-500,
mmu-mir-501, mmu-mir-505, mmu-mir-5101, mmu-mir-5106, mmu-mir-5113, mmu-mir-5123, mmu-mir-5125, mmu-mir-5128, mmu-mir-5130, mmu-mir-5131, mmu-mir-5133, mmu-mir-5134, mmu-mir-532, mmu-mir-551b, mmu-mir-5616, mmu-mir-5617, mmu-mir-5618, mmu-mir-5619, mmu-mir-5623, mmu-mir-5709, mmu-mir-5710, mmu-mir-574, mmu-mir-6336, mmu-mir-6353, mmu-mir-6371,
mmu-mir-6391, mmu-mir-6392, mmu-mir-6399, mmu-mir-6400, mmu-mir-6403, mmu-mir-653, mmu-mir-6538, mmu-mir-6539, mmu-mir-669a-1, mmu-mir-669a-10, mmu-mir-669a-11, mmu-mir-669a-12, mmu-mir-669a-2, mmu-mir-669a-3, mmu-mir-669a-4, mmu-mir-669a-5, mmu-mir-669a-6, mmu-mir-669a-7, mmu-mir-669a-8, mmu-mir-669a-9, mmu-mir-669b, mmu-mir-669c, mmu-mir-669d, mmu-mir-669d-2, mmu-mir-669e,
mmu-mir-669f, mmu-mir-669g, mmu-mir-669h, mmu-mir-669i, mmu-mir-669j, mmu-mir-669k, mmu-mir-669l, mmu-mir-669m-1, mmu-mir-669m-2, mmu-mir-669o, mmu-mir-669p-1, mmu-mir-669p-2, mmu-mir-6769b, mmu-mir-6897, mmu-mir-6898, mmu-mir-6901, mmu-mir-6904, mmu-mir-6907, mmu-mir-6908, mmu-mir-6910, mmu-mir-6911, mmu-mir-6914, mmu-mir-6915, mmu-mir-6919, mmu-mir-692-1,
mmu-mir-6920, mmu-mir-6925, mmu-mir-6926, mmu-mir-6931, mmu-mir-6936, mmu-mir-6945, mmu-mir-6948, mmu-mir-6952, mmu-mir-6953, mmu-mir-6958, mmu-mir-6962, mmu-mir-6964, mmu-mir-6965, mmu-mir-6967-1, mmu-mir-6967-2, mmu-mir-6973b, mmu-mir-6986, mmu-mir-6989, mmu-mir-6991, mmu-mir-6993, mmu-mir-6996, mmu-mir-6997, mmu-mir-6998, mmu-mir-6999, mmu-mir-7004,
mmu-mir-7006, mmu-mir-7008, mmu-mir-7016, mmu-mir-7017, mmu-mir-7021, mmu-mir-7023, mmu-mir-7024, mmu-mir-7026, mmu-mir-7029, mmu-mir-7030, mmu-mir-7032, mmu-mir-7033, mmu-mir-7035, mmu-mir-7036b, mmu-mir-7039, mmu-mir-7041, mmu-mir-7042, mmu-mir-705, mmu-mir-7056, mmu-mir-7057, mmu-mir-7061, mmu-mir-7063, mmu-mir-7068, mmu-mir-7069, mmu-mir-7071,
mmu-mir-7074, mmu-mir-7075, mmu-mir-7077, mmu-mir-7078, mmu-mir-7080, mmu-mir-7081, mmu-mir-7090, mmu-mir-7092, mmu-mir-7115, mmu-mir-7118, mmu-mir-7119, mmu-mir-719, mmu-mir-7212, mmu-mir-7219, mmu-mir-7225, mmu-mir-7231, mmu-mir-7236, mmu-mir-7238, mmu-mir-7243, mmu-mir-744, mmu-mir-7578, mmu-mir-761, mmu-mir-763, mmu-mir-7650, mmu-mir-7652,
mmu-mir-7653, mmu-mir-7654, mmu-mir-7659, mmu-mir-7665, mmu-mir-7666, mmu-mir-7673, mmu-mir-7675, mmu-mir-7677, mmu-mir-8092, mmu-mir-8093, mmu-mir-8095, mmu-mir-8097, mmu-mir-8100, mmu-mir-8101, mmu-mir-8104, mmu-mir-8107, mmu-mir-8108, mmu-mir-873a, mmu-mir-876, mmu-mir-877, mmu-mir-879, mmu-mir-9-1, mmu-mir-92a-2

Transcription factor: Kdm2b (lysine (K)-specific demethylase 2B)
